Gene set: RRNA Base Methylation (GO:0070475)
Species: Homo sapiens
Database: Enrichr library GO Biological Process 2026
Set type: genes annotated to a Gene Ontology biological process
Resource: http://www.geneontology.org/

Genes (10):
BUD23, TRMT112, METTL16, NOP2, SPOUT1, NSUN6, METTL15, EMG1, FDXACB1, NSUN5
